Organism: Rattus norvegicus
Source: miEAA, GO Annotations indirect mature

microRNAs (51):
rno-let-7d-5p, rno-miR-214-3p, rno-miR-21-5p, rno-miR-378a-3p, rno-miR-1-3p, rno-miR-208a-3p, rno-miR-206-3p, rno-miR-338-3p, rno-miR-17-5p, rno-miR-322-5p, rno-miR-150-5p, rno-miR-203a-3p, rno-miR-290, rno-miR-133a-3p, rno-miR-132-3p, rno-miR-27a-3p, rno-miR-320-3p, rno-miR-331-3p, rno-miR-200a-3p, rno-miR-192-5p, rno-miR-10b-5p, rno-miR-27b-3p, rno-miR-134-5p, rno-miR-34a-5p, rno-miR-125b-5p,
rno-miR-133b-3p, rno-miR-450a-5p, rno-miR-26b-5p, rno-miR-29b-3p, rno-miR-423-3p, rno-miR-195-5p, rno-miR-30a-5p, rno-miR-29a-3p, rno-miR-99a-5p, rno-miR-376b-5p, rno-miR-664-3p, rno-miR-190a-5p, rno-miR-9a-5p, rno-miR-193b-3p, rno-miR-124-3p, rno-miR-222-3p, rno-miR-433-3p, rno-miR-30c-5p, rno-miR-125a-5p, rno-miR-378a-5p, rno-miR-141-3p, rno-miR-30b-5p, rno-miR-21-3p, rno-let-7i-5p, rno-miR-221-5p,
rno-miR-494-3p

microRNA set: extracellular space (GO:0005615)
